NSC-724440
Homo sapiens, DGIdb

Targets (5):
- NFE2L2 (NFE2 like bZIP transcription factor 2): DTC
- SMAD3 (SMAD family member 3): DTC
- ATXN2 (ataxin 2): DTC
- IDH1 (isocitrate dehydrogenase (NADP(+)) 1): DTC
- GMNN (geminin DNA replication inhibitor): DTC
